Gene set: ubiquinone metabolic process (GO:0006743)
Species: Danio rerio
Database: FishEnrichr library GO Biological Process 2018
Set type: genes annotated to a Gene Ontology biological process

Genes (12):
ubiad1, si:ch73-141c7, coq6, coq7, si:dkey-190g6, fdxr, coq9, coq8aa, si:dkey-36g24, coq10b, coq8b, coq2
